histone deacetylase complex
Xenopus tropicalis, Gene Ontology annotations

A protein complex that possesses histone deacetylase activity.

Identifier: GO:0000118
Synonyms: HDAC complex
Parent terms: is a nuclear protein-containing complex; is a catalytic complex; part of nucleoplasm
Child terms with annotated genes: Swr1 complex (10); NuRD complex (11); Set3 complex (2); Rpd3L-Expanded complex (2); Sin3-type complex (8)
Aspect: cellular component
Evidence codes: IBA biological aspect of ancestor; IEA electronic annotation; ISS sequence or structural similarity

Genes annotated directly (5):
- kdm3a (lysine (K)-specific demethylase 3A): part of, IEA; IBA
- kdm3b (lysine (K)-specific demethylase 3B): part of, IEA; IBA
- mbd2 (methyl-CpG binding domain protein 2): part of, IEA
- mbd3 (methyl-CpG binding domain protein 3): part of, IEA
- sap30l (SAP30-like): part of, ISS; IBA

Genes annotated directly: part of, IBA (13):
hdac11, hdac3, hdac7, hdac8, jmjd1c, mideas, rcor1, rcor2, rcor3, sap30, tbl1x, tbl1xr1, trerf1

Further genes annotated to more specific terms (31):
phf12, brms1l, dmap1, chd3, sin3a, sin3b, chd5, mta2, kmt2e, actr6, gatad2b, LOC100145162, cfdp1, rbbp4, ruvbl1, sap130, hdac1, suds3, ep400, brms1, mta1, gatad2a, hdac2, setd5, chd4,
sinhcaf, tmod4, rbbp7, ruvbl2, ing3, znhit1
